# myotonia congenita

Organism: Xenopus tropicalis
Source: Alliance of Genome Resources disease annotations
Evidence codes: IEA electronic annotation

A muscle tissue disease that is characterized by slow muscle relaxation associated with hyperexcitation of the muscle fibres.

Associated genes (19):
- myh15 (myosin heavy chain 15): implicated via orthology, IEA based on Mhc (Dme)
- myh3 (myosin, heavy chain 3, skeletal muscle, embryonic): implicated via orthology, IEA based on Mhc (Dme)
- LOC100495212 (myosin-4-like): implicated via orthology, IEA based on Mhc (Dme)
- LOC100495065 (myosin-3): implicated via orthology, IEA based on Mhc (Dme)
- myh4 (myosin, heavy chain 4, skeletal muscle): implicated via orthology, IEA based on Mhc (Dme)
- LOC101730386 (myosin-4-like): implicated via orthology, IEA based on Mhc (Dme)
- clcn1 (chloride channel, voltage-sensitive 1): implicated via orthology, IEA based on CLCN1 (Hsa), Clcn1 (Mmu)
- LOC100493121 (myosin-4): implicated via orthology, IEA based on Mhc (Dme)
- myh4l (myosin heavy chain 4 like): implicated via orthology, IEA based on Mhc (Dme)
- LOC100495968 (myosin-4): implicated via orthology, IEA based on Mhc (Dme)
- myh7b (myosin, heavy chain 7B, cardiac muscle, beta): implicated via orthology, IEA based on Mhc (Dme)
- LOC100485637 (myosin-7): implicated via orthology, IEA based on Mhc (Dme)
- myh7l (myosin, heavy chain 7, cardiac muscle, beta): implicated via orthology, IEA based on Mhc (Dme)
- scn4a (sodium channel, voltage gated, type IV alpha subunit): implicated via orthology, IEA based on SCN4A (Hsa)
- myh13 (myosin, heavy chain 13, skeletal muscle): implicated via orthology, IEA based on Mhc (Dme)
- myh8 (myosin, heavy chain 8, skeletal muscle, perinatal): implicated via orthology, IEA based on Mhc (Dme)
- myh2 (myosin, heavy chain 2, skeletal muscle, adult): implicated via orthology, IEA based on Mhc (Dme)
- msto1 (misato 1, mitochondrial distribution and morphology regulator): implicated via orthology, IEA based on mst (Dme)
- LOC100495802 (myosin-4-like): implicated via orthology, IEA based on Mhc (Dme)

Identifier: DOID:2106
Synonyms: Batten Turner congenital myopathy; Congenital Myotonia; Generalized Myotonia; Generalized Myotonias; myotonia levior; Thomsen and Becker disease
Parent terms: is a physical disorder; is a congenital myopathy; is a myotonic disease; is a Nervous System Heredodegenerative Disorders
Child terms with annotated genes: Becker disease (1); Thomsen disease (1)
